Sclerotic cranial sutures
Homo sapiens, Human Phenotype Ontology gene annotations

An increased density in the cranial sutures following obliteration.

Identifier: HP:0005441
Parent terms: is a Abnormality of cranial sutures

Genes with this phenotype in their diseases (2):
- MMP14 (matrix metallopeptidase 14): Multicentric osteolysis-nodulosis-arthropathy spectrum (ORPHA:371428, frequent)
- MMP2 (matrix metallopeptidase 2): Multicentric osteolysis-nodulosis-arthropathy spectrum (ORPHA:371428, frequent); multicentric osteolysis, nodulosis, and arthropathy (OMIM:259600)
